Organism: Homo sapiens
Source: miEAA, GO Annotations mature

microRNAs (1):
- hsa-miR-28-5p

microRNA set: positive regulation of smooth muscle cell apoptotic process (GO:0034393)
